Organism: Homo sapiens
Source: ChEA3 tissue library, retina
Content: genes co-expressed with the factor in samples of this tissue

Co-expressed genes (300):
HOXA3 RPL36P2 FOXL1 HOXB3 HOXB5 FOXF1 HOXA5 TNFRSF11B TPBG LPAR1 COL6A3 SHISA3 SNAI2 RP11-449L13.2 RP11-404P21.9 HBD PDE5A TRPA1 ANPEP PTGDR2 RTL1 PAMR1 CD248 HOXB4 ANO4
RP11-100G15.10 CPED1 CHRM2 PCOLCE FOXF2 EMILIN1 BDKRB2 GALNT5 SKAP2 HOXB6 BLID HOXA7 CCN4 HOXC8 PTGS1 GPR20 PDGFRA MRGPRF RIPOR3 TEX29 TBX3 COL6A2 PRRX2 IL7R KITLG
TRHDE RPL12P44 ACTG2 CCDC68 HOXC6 CAVIN2 DPP4 HIC1 TREH HGF PMAIP1 AC006028.11 HOXA4 COL1A2 PTGER2 CTD-2210A23.1 RCN1 PSMA6P4 ANGPT1 PTX3 AC091492.2 SOCS1 TMEM119 FZD7 RP13-461N9.2
RP1-140K8.3 ADAMTS2 ABCC4 TWSG1 RP11-383G10.3 TRBV11-3 CAVIN3 TNC CDK7 HOXB2 KRTAP4-12 RPS11P5 RP13-228J13.6 RP11-691N7.6 KRT8P33 KRT8P9 CASS4 TBX5 RPL7P46 LSMEM2 PGAM1P5 CASP1 AKR1B1P2 KRT8P8 RP11-405L18.4
TMEM200B LTBP1 ZNF469 MTHFD2P6 RP11-159H3.1 KRT8P3 ADAMTS1 CTD-2666L21.2 IER5 RP11-98E6.1 RPL17P33 AC093162.3 RP11-234A1.1 ALDH1L2 FHP1 KRT8P35 RP11-140L24.4 KRT8P24 RP4-706A16.3 HNRNPCP2 KRT8P14 LDHBP2 RPL13AP6 HNRNPA1P35 AC073610.5
RP11-395L14.17 CEP20 RPL7P19 KRT8P7 AC017083.2 RPS2P35 KRT18P1 NPM1P27 EIF4A1P9 KRT8P20 KRT8P13 KRT8P25 RP3-375P9.2 EVA1B RPSAP40 KRT8P11 KRT8P5 RP11-79P5.10 NPM1P38 KRT8P43 G0S2 RPL7P48 AP000281.1 RPS3AP43 RPL23AP52
KRT8P49 RP11-219G10.1 RP11-296A18.5 RP11-475C16.1 RPL29P12 CCDC71L RP11-364L4.1 RPL23AP43 CTA-351J1.1 RPL17P25 RP11-731J8.1 RP11-3D23.1 TPT1P11 KRT8P42 GLRX RP11-861L17.2 RPL21P42 RP11-459A10.1 RP11-824M15.3 AC090498.1 RPSAP76 KRT18P44 ITGA2 KRT18P38 KRT18P11
MYL12AP1 RPL7AP38 RPL12P19 RP1-37E16.12 VDAC1P4 RPS3AP39 ELOBP2 RHEBP2 RP11-214N16.2 RP11-429H5.1 KRT8P45 RP11-564A8.4 RND3 RPS19P3 AC005480.1 KRT8P1 RPSAP29 WNT16 GREM1 HNRNPA1P50 RPS3AP9 CBX3P9 RP11-69L16.5 CTC-484M2.1 RPL13P2
BDNF AC006445.7 KRT8P41 PSMD8P1 RP11-372E1.1 BDKRB1 RPL37P2 RPSAP45 BIRC2 MAGOHB RP11-553P9.1 TNFRSF19 RP11-114H7.1 HSPD1P7 RPLP0P11 RPSAP69 TRPV2 RP11-941H19.2 RPL7AP8 KRT8P36 RPS5P3 CTC-451P13.1 RP11-183G22.1 RPL15P2 RPL12P33
RP1-40G4P.1 HNRNPCP4 RPSAP8 NPM1P35 RPL15P18 AC104297.1 KRT8P17 KRT8P2 CTD-2287O16.1 RP11-133K1.1 RP11-297L17.6 RP11-193E15.4 PSME2P2 TEK AC010522.1 RPSAP49 EEF1A1P28 NPM1P12 RP11-630I5.1 GAPDHP64 SLC25A3P2 RPL5P34 RPSAP61 HSP90AA4P RPS10P14
RPSAP55 RP11-983G14.3 RPS8P10 CTA-215D11.4 RPL17P44 TIMM8AP1 RP11-192C21.1 RP11-435F17.1 KRT8P31 RPL23AP78 PA2G4P2 ACTG1P11 ACTG1P2 PPIAP6 KRT8P40 NPM1P34 HNRNPA1P53 RPL4P1 HNRNPA1P63 RP11-122G18.7 RP11-111F16.2 PPIAP21 RPS15AP11 RPS2P4 KRT18P52
RP11-169K16.8 RPL12P15 RP11-9D8.1 H2AZP1 RPSAP75 RPSAP12 CTC-448F2.3 RP4-604A21.1 EEF1A1P4 RPL22P22 CDC42EP5 BAG2 RP11-510I6.2 RPL7P26 MRPL13 RP11-342F17.2 TUBBP2 GTF2H3 GAPDHP58 RP11-389O22.5 KRT8P48 GAPDHP61 RP11-572F4.1 RPL7AP34 RPL13P12

Transcription factor: HOXA2 (homeobox A2)
